Gene set: regulation of transmission of nerve impulse
Species: Danio rerio
Database: FishEnrichr library Phenotype GeneRIF
Set type: genes linked to the term through PubMed papers that mention both

Genes (13):
panx1a, slc1a2b, ctbp2l, entpd1, asic2, ndrg4, ctbp1, glra1, asic4b, nsfa, snap25a, asic4a, kctd13
